Organism: Homo sapiens
Source: Enrichr library Rare Diseases GeneRIF ARCHS4 Predictions
Set type: genes associated with a disease
Resource: https://www.ncbi.nlm.nih.gov/gene/about-generif

Genes (200):
DHCR7, APH1A, SPR, RHOC, EEF2, SMARCD2, XRCC6, SF3B4, GARS1, TK1, EIF4G1, PLCB3, LONP1, PKM, AHCY, TRAP1, PRELID1, WDR45B, RPN1, SLC25A1, YARS1, NONO, RPL29, MRPS34, KEAP1,
NOMO1, PDIA3, CARM1, ARMC6, RUSF1, KHSRP, AKT1, MRPL28, E2F1, MLEC, USP5, CDC37, POLR2E, PSMD8, GCN1, FKBP4, UBA1, GFUS, C1QBP, PPP4C, HDGF, DDX54, HYOU1, SZRD1, PPP5C,
SHMT2, TMED9, P4HB, TRIM28, SEC61A1, MYBBP1A, RCC1, ENO1, CDK16, TTLL12, SNRPB, NOC2L, PFKL, PTGES2, MAZ, STIP1, PES1, AURKAIP1, SEC13, NACC1, TMEM141, PGAM1, GANAB, PPP2R1A, HNRNPF,
ISOC2, SLC39A14, VARS1, IARS2, RBM42, RPL8, IPO4, PDIA6, SMG5, EIF3C, ATAD3A, SMARCB1, ARF1, SLC39A1, SIGMAR1, RAB1B, PPP1R14B, APEH, AARS1, PPM1G, MOGS, CLUH, SND1, ADRM1, IFRD2,
IRAK1, NDUFV1, KLHDC3, SGTA, PRMT5, NME2, AKT1S1, LRP5, RPUSD1, RPS2P5, GPX4, MDH2, CCT7, MRPL37, SLC25A6, BSG, PCYT2, SURF4, SLC27A4, CFL1, VCP, LMNB2, DDOST, PTTG1IP, SDF4,
PRMT1, PHB2, YIF1A, EIF5A, AAMP, TPD52L2, U2AF2, SLC25A10, PCK2, COPG1, ARHGEF16, POR, TUFM, LRRC59, AP2M1, NOMO2, PHB1, TUBB4B, ICMT, CERS2, ALDOA, PRKCSH, NELFB, ATP5F1B, WDR5,
COASY, NPM3, MRPL12, RRP9, SLC39A7, PPP2R5D, PRPF19, TRAF7, SLC1A5, GPS1, GIPC1, DYNC2I2, TUBG1, PDIA4, CYC1, CHPF, HDLBP, SLC52A2, CHMP1A, PUF60, CCT3, EIF6, EIF3B, PPIB, AP1S1,
IMPDH2, KDELR2, RPN2, LSR, ACLY, PTBP1, DPP3, CCDC47, MGAT4B, LMAN2, VDAC1, TMED2, CALR, SLC4A2, PPIA, LSM4, EIF4H, POLD2, MLF2, C11orf24, DDB1, PTPA, PSMD3, GAPDH, PSMD2

Gene list: Geroderma osteodysplasticum
